Disease: cleft palate, cardiac defects, and intellectual disability
Species: Caenorhabditis elegans
Database: Alliance of Genome Resources disease annotations
Description: A syndrome characterized by a combination of congenital heart defects, variable cleft lip/palate, short stature, microcephaly, and digital anomalies that has material basis in heterozygous mutation in the MEIS2 gene on chromosome 15q14.
Identifier: DOID:0111697
Synonyms: Cardiac Malformation, Cleft Lip-Palate, Microcephaly and Digital Anomalies; cleft palate, cardiac defects, and impaired intellectual development; cleft palate, cardiac defects, and mental retardation; CPCMR
Parent terms: is a autosomal dominant disease; is a microcephaly; is a congenital heart disease; is a cleft palate; is a cleft lip
Evidence codes: IEA electronic annotation

Associated genes (1):
- unc-62 (Homeobox protein unc-62): implicated via orthology, IEA based on MEIS2 (Hsa)
